signal transduction by p53 class mediator
Homo sapiens, Gene Ontology annotations

An intracellular signaling process that is induced by the cell cycle regulator phosphoprotein p53 or an equivalent protein.

Identifier: GO:0072331
Parent terms: is a intracellular signal transduction
Child terms with annotated genes: DNA damage response, signal transduction by p53 class mediator (39); intrinsic apoptotic signaling pathway by p53 class mediator (38)
Aspect: biological process
Evidence codes: IDA direct assay; IEA electronic annotation; ISS sequence or structural similarity

Genes annotated directly (3):
- MAGEA2 (MAGE family member A2): involved in, IDA PMID:16847267
- TP53 (tumor protein p53): involved in, IDA PMID:15314173; IDA PMID:18549481; IDA PMID:25384516; IDA PMID:29681526
- CDKN1A (cyclin dependent kinase inhibitor 1A): involved in, IEA

Shown not to apply (1):
- GREM1 (gremlin 1, DAN family BMP antagonist): involved in, ISS PMID:9660951

Further genes annotated to more specific terms (69):
- ACER2 (alkaline ceramidase 2)
- AEN (apoptosis enhancing nuclease)
- ATM (ATM serine/threonine kinase)
- ATRX (ATRX chromatin remodeler)
- BAG6 (BAG cochaperone 6)
- BATF (basic leucine zipper ATF-like transcription factor)
- BCL3 (BCL3 transcription coactivator)
- BOK (BCL2 family apoptosis regulator BOK)
- CASP2 (caspase 2)
- CASP6 (caspase 6)
- CDIP1 (cell death inducing p53 target 1)
- CDKN1B (cyclin dependent kinase inhibitor 1B)
- CHEK2 (checkpoint kinase 2)
- CRADD (CARD and death domain containing adaptor protein)
- DDIT4 (DNA damage inducible transcript 4)
- DDX5 (DEAD-box helicase 5)
- DYRK2 (dual specificity tyrosine phosphorylation regulated kinase 2)
- E2F7 (E2F transcription factor 7)
- EP300 (EP300 lysine acetyltransferase)
- FHIT (fragile histidine triad diadenosine triphosphatase)
- FOXM1 (forkhead box M1)
- GML (glycosylphosphatidylinositol anchored molecule like)
- GTSE1 (G2 and S-phase expressed 1)
- HINT1 (histidine triad nucleotide binding protein 1)
- HIPK1 (homeodomain interacting protein kinase 1)
- HIPK2 (homeodomain interacting protein kinase 2)
- IFI16 (interferon gamma inducible protein 16)
- JMY (junction mediating and regulatory protein, p53 cofactor)
- KAT5 (lysine acetyltransferase 5)
- MDM2 (MDM2 proto-oncogene)
- MDM4 (MDM4 regulator of p53)
- MUC1 (mucin 1, cell surface associated)
- MYBBP1A (MYB binding protein 1a)
- MYO6 (myosin VI)
- NBN (nibrin)
- NDRG1 (N-myc downstream regulated 1)
- PAXIP1 (PAX interacting protein 1)
- PDK2 (pyruvate dehydrogenase kinase 2)
- PHLDA3 (pleckstrin homology like domain family A member 3)
- PIDD1 (p53-induced death domain protein 1)
- PLK2 (polo like kinase 2)
- PLK3 (polo like kinase 3)
- PMAIP1 (phorbol-12-myristate-13-acetate-induced protein 1)
- PML (PML nuclear body scaffold)
- POU4F1 (POU class 4 homeobox 1)
- POU4F2 (POU class 4 homeobox 2)
- PPP1R13B (protein phosphatase 1 regulatory subunit 13B)
- PPP2R5C (protein phosphatase 2 regulatory subunit B'gamma)
- PRAP1 (proline rich acidic protein 1)
- PYCARD (PYD and CARD domain containing)
- RBM38 (RNA binding motif protein 38)
- RPL26 (ribosomal protein L26)
- RPS27L (ribosomal protein S27 like)
- RPS6KA6 (ribosomal protein S6 kinase A6)
- RRP8 (ribosomal RNA processing 8)
- SESN2 (sestrin 2)
- SIRT1 (sirtuin 1)
- SNW1 (SNW domain containing 1)
- SP100 (SP100 nuclear body protein)
- STK11 (serine/threonine kinase 11)
- TFAP4 (transcription factor AP-4)
- TMEM109 (transmembrane protein 109)
- TP53BP2 (tumor protein p53 binding protein 2)
- TP63 (tumor protein p63)
- TP73 (tumor protein p73)
- TRIAP1 (TP53 regulated inhibitor of apoptosis 1)
- USP10 (ubiquitin specific peptidase 10)
- USP28 (ubiquitin specific peptidase 28)
- ZNF385B (zinc finger protein 385B)
